Organism: Homo sapiens
Source: Harmonizome dataset GeneRIF Biological Term Annotations
Set type: biological term
Association: gene-biological term associations from literature-supported statements describing functions of genes
Measurement: association by literature curation

Genes (14):
TGFB3, MET, LYZL2, MATN1, IBSP, MYO1H, VDR, GSC, NEDD4L, EDA, LTBP2, NOTCH1, GHR, WNT10A

Gene list: mandibular
